Organism: Homo sapiens
Source: Harmonizome dataset DISEASES Text-mining Gene-Disease Association Evidence Scores
Set type: disease
Association: gene-disease associations from automated text-mining of biomedical literature
Measurement: association by text-mining

Genes (101):
ALDH3A2, COL6A1, AP4M1, KANK1, CDC42EP5, OR13G1, AP4S1, AP4B1, IRAK1BP1, AP4E1, KCNE4, LIN37, KCNE5, CST7, UBN1, HMBS, HLX, REN, ELOVL6, ALS2, DBH, ARFGEF2, SH3PXD2B, INS, DARS2,
CACNA1S, PIK3C2A, DIO3, RANBP2, NAGS, PSMD4, OR10K2, PAFAH1B1, KCNE3, CALCA, NFIC, NFIX, MB, CPVL, ATP1A3, GTF2H4, DMRT1, ZC3H12D, LEMD3, ASPSCR1, PVR, LMNA, SPG11, GALC, MON1A,
DOCK8, PEG10, ALB, TPRG1L, NR0B1, STYK1, F2, MBP, IGLV3-9, CLDN11, ITGA2, KCNE2, EPCAM, SIX5, SRPX2, NR2E3, COL4A1, KCNJ8, PTH, GYPA, PDSS1, NHS, PHGDH, PNPLA6, LMNB1,
CASK, KCNJ2, KAT2B, RPTOR, AVP, IGLV2-14, GALNS, NAIP, PIK3CG, UCP3, CRP, ARG1, PDCD1, ASRGL1, F5, KCNE1, F9, ANKRD11, TUBA1A, SCN4A, ALPG, ALPP, ALPL, BGLAP, FUT2,
FECH

Gene set: quadriplegia
